Organism: Macaca mulatta
Source: Gene Ontology annotations
Aspect: biological process
Evidence codes: IBA biological aspect of ancestor; IEA electronic annotation

Genes annotated directly (4):
- TOP3B (DNA topoisomerase III beta): involved in, IBA
- FEN1 (flap structure-specific endonuclease 1): involved in, IBA; IEA
- TOP3A (DNA topoisomerase III alpha): involved in, IBA
- EXO1 (exonuclease 1): involved in, IBA; IEA

Genes annotated directly: involved in, IEA (61):
GEN1, A0A5F7ZBV9, A0A5F8AR17, ASTE1, LIG1, PIF1, A0A5F7ZV64, A0A5F7ZZ89, RAD51C, IHO1, A0A5F7Z7S6, A0A5F8AGL5, SCAND3, RAD50, A0A5F7ZWL7, XRCC5, NSMCE4A, A0A5F7ZDG8, MUS81, F7DM39, A0A5F8ARJ5, A0A5F8ALL2, A0A5F8A5A2, A0A5F7ZPG5, GIN1,
RPA3, SUPV3L1, A0A5F7ZKA1, RPA2, THAP9, A0A5F8A103, A0A5F7Z8Z3, POLB, A0A5F8AGV2, LIG3, SLX1A, A0A5F7ZY91, WRN, RECQL5, RTEL1, RECQL, ERCC1, MEI4, A0A5F8A0F8, ERCC5, BLM, A0A5F8ACK1, LIG4, A0A5F7ZX02, EID3,
RPA1, EXD2, RAD52, A0A5F8ALF4, A0A5F7ZZ33, RAG2, A0A5F8AFW1, XRCC4, RAD51, BRCA2, A0A5F7ZUD2

Further genes annotated to more specific terms (133):
ANKLE1 AP5S1 AP5Z1 ATM AUNIP BATF BRCA1 BRD9 BRIP1 BRME1 C7H14orf39 CCNB1IP1 CD40LG CDC45 CDC7 CENPS CENPX CHD4 CNTD1 CYREN DCAF1 EME1 EME2 EPC1 ERCC4
EXOSC3 F6WB02 F7AVA3 FAN1 FANCB FANCM FBH1 FIGNL1 FIRRM GINS2 GINS4 HDAC10 HELLS HELQ HROB HSF2BP HTATSF1 INIP INO80 INTS3 KAT5 LOC100427418 LOC716070 MBTD1 MCM2
MCM3 MCM4 MCM5 MCM6 MCM7 MCM8 MCM9 MCMDC2 MEIOB MMS22L MND1 MRE11 MSH2 MSH3 MSH4 MSH5 NABP1 NABP2 NBN NHEJ1 NIPBL NSMCE1 NSMCE2 NUCKS1 NXPE3
PALB2 PCYT1A PGBD5 POLL POLN PPP4C PRKDC PSMC3IP PSMD14 RAD21 RAD21L1 RAD51AP1 RAD51B RAD54B RAD54L RAG1 RBBP8 REV3L RFWD3 RHNO1 RMI1 RMI2 RNF138 RNF169 RNF212
RNF212B SAMHD1 SANBR SEM1 SFR1 SHOC1 SLX4 SMC2 SMC4 SMC5 SMC6 SPIDR SPO11 SWSAP1 SYCE3 SYCP1 TCF3 TEP1 TEX11 TONSL TOP2A TOP2B TOPBP1 TRIP13 UBR2
XRCC1 XRCC2 XRCC3 YY1 ZFYVE26 ZGRF1 ZMYND8 ZSWIM7

GO term: DNA recombination
Any process in which a new genotype is formed by reassortment of genes resulting in gene combinations different from those that were present in the parents. In eukaryotes genetic recombination can occur by chromosome assortment, intrachromosomal recombination, or nonreciprocal interchromosomal recombination. Interchromosomal recombination occurs by crossing over. In bacteria it may occur by genetic transformation, conjugation, transduction, or F-duction.
Identifier: GO:0006310
Parent terms: is a DNA metabolic process
Child terms with annotated genes: recombinational repair (104); DNA strand displacement (1); mitotic recombination (17); DNA transposition (27); somatic cell DNA recombination (21); homologous recombination (42); DNA strand invasion (3); resolution of DNA recombination intermediates (8)
